Organism: Homo sapiens
Source: DisGeNET, all sources
Class: Finding

Score 0.1 to 0.3 (23):
AEBP1, ATRX, FBN2, HINT1, NF1, PEX6, PIK3R2, PEX5, RBBP8, SGCA, TBX5, TPM2, TPM3, MOGS, GDF3, ZMPSTE24, TUBB3, ERLIN1, PUF60, MYPN, NEK9, WDR81, VPS13B

Disease: Thoracic scoliosis
UMLS: C1857790
